# L3-L4 lethargus Ce

Organism: Caenorhabditis elegans
Source: WormBase development annotations

The stage during L3-L4 molt when an animal becomes lethargic, ceases pharyngeal pumping and synthesizes new cuticle under the old.

Genes expressed at this stage (1):
- lin-46 (MoeA N-terminal and linker domain-containing protein): WBPaper00013416

Identifier: WBls:0000036
Parent terms: is a occurrent; is a C. elegans life stage occurring during larval stage; part of L3-L4 molt Ce
